# Abnormality of the hypothalamus-pituitary axis

Organism: Homo sapiens
Source: Enrichr library DisGeNET
Set type: genes associated with a disease
Resource: https://www.disgenet.org

Genes (14):
- PROP1 (PROP paired-like homeobox 1)
- HFE (homeostatic iron regulator)
- PTPN22 (protein tyrosine phosphatase non-receptor type 22)
- LHX3 (LIM homeobox 3)
- CTLA4 (cytotoxic T-lymphocyte associated protein 4)
- PNPLA6 (patatin like domain 6, lysophospholipase)
- LHX4 (LIM homeobox 4)
- ANK1 (ankyrin 1)
- HLA-DPB1 (major histocompatibility complex, class II, DP beta 1)
- RNF216 (ring finger protein 216)
- STEAP3 (STEAP3 metalloreductase)
- HESX1 (HESX homeobox 1)
- POU1F1 (POU class 1 homeobox 1)
- PRTN3 (proteinase 3)
